Compound: AMBRISENTAN
Species: Homo sapiens
Database: Probes & Drugs

Targets (5):
- AMPC: biochemical pActivity 5.25
- EDNRA (endothelin receptor type A): cellular pActivity 9.0
- EDNRB (endothelin receptor type B): biochemical pActivity 6.71
- POLB (DNA polymerase beta): biochemical pActivity 4.4
- PTPN11 (protein tyrosine phosphatase non-receptor type 11): biochemical pActivity 5.55
